pigment granule organization
Homo sapiens, Harmonizome dataset GO Biological Process Annotations 2015

A process that is carried out at the cellular level which results in the assembly, arrangement of constituent parts, or disassembly of a pigment granule. (Gene Ontology, GO_0048753)

Link: http://amigo.geneontology.org/amigo/term/GO:0048753
Set type: biological process

Genes (23):
AP1G1, AP1M1, AP3B1, AP3D1, ASIP, BCL2, BLOC1S1, BLOC1S2, BLOC1S3, BLOC1S4, BLOC1S5, BLOC1S6, DTNBP1, GPR143, KIF13A, LYST, PMEL, RAB29, RAB32, RAB38, SHROOM2, SNAPIN, TYRP1
